Organism: Homo sapiens
Source: miEAA, miRTarBase mature

microRNAs (4):
- hsa-miR-10a-5p
- hsa-miR-7-5p
- hsa-miR-10b-5p
- hsa-miR-125a-5p

microRNA set: RBM17
